Organism: Homo sapiens
Source: miEAA, miRWalk GO mature

microRNAs (84):
hsa-let-7a-5p, hsa-let-7b-5p, hsa-let-7c-5p, hsa-let-7e-5p, hsa-miR-1-3p, hsa-miR-103a-3p, hsa-miR-106b-5p, hsa-miR-10a-3p, hsa-miR-10a-5p, hsa-miR-10b-5p, hsa-miR-1180-3p, hsa-miR-1236-3p, hsa-miR-124-3p, hsa-miR-125b-5p, hsa-miR-1296-5p, hsa-miR-130b-3p, hsa-miR-132-3p, hsa-miR-148b-3p, hsa-miR-149-5p, hsa-miR-155-5p, hsa-miR-15a-5p, hsa-miR-16-5p, hsa-miR-17-5p, hsa-miR-181a-5p, hsa-miR-183-5p,
hsa-miR-186-5p, hsa-miR-18a-5p, hsa-miR-1913, hsa-miR-192-5p, hsa-miR-193a-3p, hsa-miR-193b-3p, hsa-miR-196a-5p, hsa-miR-197-3p, hsa-miR-19b-3p, hsa-miR-20a-5p, hsa-miR-21-5p, hsa-miR-210-3p, hsa-miR-215-5p, hsa-miR-22-3p, hsa-miR-23b-3p, hsa-miR-24-3p, hsa-miR-26b-5p, hsa-miR-30a-5p, hsa-miR-30b-3p, hsa-miR-30c-2-3p, hsa-miR-30c-5p, hsa-miR-30d-5p, hsa-miR-320a-3p, hsa-miR-324-3p, hsa-miR-324-5p,
hsa-miR-326, hsa-miR-340-5p, hsa-miR-342-5p, hsa-miR-34a-5p, hsa-miR-34b-5p, hsa-miR-34c-5p, hsa-miR-361-5p, hsa-miR-374b-5p, hsa-miR-375-3p, hsa-miR-376a-3p, hsa-miR-376a-5p, hsa-miR-378a-3p, hsa-miR-421, hsa-miR-423-3p, hsa-miR-423-5p, hsa-miR-455-3p, hsa-miR-484, hsa-miR-505-3p, hsa-miR-542-5p, hsa-miR-590-3p, hsa-miR-615-3p, hsa-miR-671-5p, hsa-miR-7-5p, hsa-miR-708-5p, hsa-miR-744-5p,
hsa-miR-760, hsa-miR-769-5p, hsa-miR-877-3p, hsa-miR-877-5p, hsa-miR-92a-3p, hsa-miR-92b-3p, hsa-miR-93-5p, hsa-miR-935, hsa-miR-98-5p

microRNA set: GO0031124 mrna 3 end processing
